tail neural tube
Mus musculus, Alliance of Genome Resources curated wild-type expression

Identifier: EMAPA:16757
Parent terms: part of neural tube; part of tail future spinal cord
Child terms with annotated genes: tail neural tube floor plate (4)
Aspect: anatomical structure

Genes expressed here (60):
- Hhip (Hedgehog-interacting protein): (TS17, RNA in situ) PMID:10050855
- Pimreg (PICALM interacting mitotic regulator): (TS17, RNA in situ) PMID:19383357
- Hes5 (hes family bHLH transcription factor 5): (TS15, RNA in situ) PMID:16412699
- Isl2 (insulin related protein 2 (islet 2)): (TS17, immunohistochemistry) PMID:9806916
- Snrk (SNF related kinase): (TS17, RNA in situ) PMID:12234663
- Hoxd11 (homeobox D11): (TS17, RNA in situ) PMID:11335109
- Hoxc13 (homeobox C13): (TS19, RNA in situ) PMID:30661984; (TS17, RNA in situ) PMID:30661984
- Foxd3 (forkhead box D3): (TS17, RNA in situ) PMID:9767163
- Sbf2 (SET binding factor 2): (TS18, RNA in situ) PMID:16750429
- Hoxd13 (homeobox D13): (TS19, RNA in situ) PMID:1685889
- Foxa2 (forkhead box A2): (TS17, RNA in situ) PMID:15075292; (TS17, immunohistochemistry) PMID:15567715
- Foxa1 (forkhead box A1): (TS17, immunohistochemistry) PMID:15567715
- Sfn (stratifin): (TS15, RNA in situ) PMID:14613977
- Ezh2 (enhancer of zeste 2 polycomb repressive complex 2 subunit): (TS19, RNA in situ) PMID:15520282
- Igdcc3 (immunoglobulin superfamily, DCC subclass, member 3): (TS19, RNA in situ) PMID:9507132
- Msx1 (msh homeobox 1): (TS17, RNA in situ) PMID:9187146
- Msx3 (msh homeobox 3): (TS15, RNA in situ) PMID:8887328; (TS17, RNA in situ) PMID:8887328
- Tle4 (transducin-like enhancer of split 4): (TS17, RNA in situ) PMID:7490078
- Lin28a (lin-28 homolog A): (TS17, RNA in situ) PMID:30661984; (TS19, RNA in situ) PMID:30661984
- Npas3 (neuronal PAS domain protein 3): (TS15, RNA in situ) PMID:10534623; (TS17, RNA in situ) PMID:10534623; 1 more
- Ptch1 (patched 1): (TS17, knock-in reporter) PMID:21945076; (TS18, RNA in situ) PMID:8647801; 2 more
- Pcna (proliferating cell nuclear antigen): (TS17, immunohistochemistry) PMID:9806916
- Nefl (neurofilament, light polypeptide): (TS17, RNA in situ) PMID:12620991
- Hes6 (hairy and enhancer of split 6): (TS17, RNA in situ) PMID:10906477; (TS19, RNA in situ) PMID:10906477
- Hoxd1 (homeobox D1): (TS15, RNA in situ) PMID:11731253
- Gdnf (glial cell line derived neurotrophic factor): (TS15, RNA in situ) PMID:8808409
- Zic5 (zinc finger protein of the cerebellum 5): (TS17, RNA in situ) PMID:11044622
- Gli2 (GLI-Kruppel family member GLI2): (TS15, knock-in reporter) PMID:12361967
- Lrrtm4 (leucine rich repeat transmembrane neuronal 4): (TS18, RNA in situ) PMID:16860615; (TS15, RNA in situ) PMID:16860615
- Vcan (versican): (TS15, RNA in situ) PMID:9486530
- Rhbdl3 (rhomboid like 3): (TS15, RNA in situ) PMID:11900977
- Ptf1a (pancreas specific transcription factor, 1a): (TS19, RNA in situ) PMID:11318877; (TS17, RNA in situ) PMID:11318877
- Cdx4 (caudal type homeobox 4): (TS15, RNA in situ) PMID:7902125; (TS15, immunohistochemistry) PMID:7902125
- Cyp26a1 (cytochrome P450, family 26, subfamily a, polypeptide 1): (TS17, RNA in situ) PMID:9250660
- Gbx2 (gastrulation brain homeobox 2): (TS17, RNA in situ) PMID:10021340
- Scube3 (signal peptide, CUB domain, EGF-like 3): (TS19, RNA in situ) PMID:17258941
- Pax3 (paired box 3): (TS15, RNA in situ) PMID:11029008; (TS15, RNA in situ) PMID:8622765; 1 more
- Isl1 (ISL1 transcription factor, LIM/homeodomain): (TS17, immunohistochemistry) PMID:9806916
- Nkx1-2 (NK1 homeobox 2): (TS15, RNA in situ) PMID:7669696; (TS19, RNA in situ) PMID:30201686; 2 more
- Sox2 (SRY (sex determining region Y)-box 2): (TS17, immunohistochemistry) PMID:30661984; (TS17, RNA in situ) PMID:30661984
- Hs6st1 (heparan sulfate 6-O-sulfotransferase 1): (TS19, RNA in situ) PMID:15499561
- Gli1 (GLI-Kruppel family member GLI1): (TS15, RNA in situ) PMID:9636069; (TS15, RNA in situ) PMID:12812795
- Sall1 (spalt like transcription factor 1): (TS15, RNA in situ) PMID:11404093
- Gadd45a (growth arrest and DNA-damage-inducible 45 alpha): (TS17, RNA in situ) PMID:21843656
- Usp9x (ubiquitin specific peptidase 9, X chromosome): (TS19, RNA in situ) PMID:9178254
- Lin28b (lin-28 homolog B): (TS17, RNA in situ) PMID:30661984; (TS19, RNA in situ) PMID:30661984
- Foxn2 (forkhead box N2): (TS17, RNA in situ) PMID:12351180
- Hes3 (hes family bHLH transcription factor 3): (TS15, RNA in situ) PMID:9152013
- Fzd9 (frizzled class receptor 9): (TS17, RNA in situ) PMID:10559494
- Gdf11 (growth differentiation factor 11): (TS15, RNA in situ) PMID:10072786; (TS19, RNA in situ) PMID:10072786; 1 more
- Hoxc11 (homeobox C11): (TS15, RNA in situ) PMID:9510030
- Hoxb13 (homeobox B13): (TS17, RNA in situ) PMID:30661984; (TS19, RNA in situ) PMID:30661984
- Epha1 (Eph receptor A1): (TS15, RNA in situ) PMID:35299237
- Gad1 (glutamate decarboxylase 1): (TS15, RNA in situ) PMID:11178105
- Htr2b (5-hydroxytryptamine (serotonin) receptor 2B): (TS15, immunohistochemistry) PMID:9165122
- Zic2 (zinc finger protein of the cerebellum 2): (TS17, RNA in situ) PMID:17490632
- Dlx5 (distal-less homeobox 5): (TS15, RNA in situ) PMID:30889190; (TS17, RNA in situ) PMID:30889190
- Wnt1 (WNT family member 1): (TS15, RNA in situ) PMID:9753670
- T (brachyury, T-box transcription factor T): (TS17, immunohistochemistry) PMID:8293872; (TS17, RNA in situ) PMID:30661984; 1 more
- Myog (myogenin): (TS19, RNA in situ) PMID:15520282

Further genes annotated to more specific terms (2):
- Itga6 (integrin alpha 6)
- Shh (sonic hedgehog signaling molecule)
